Organism: Drosophila melanogaster
Source: Gene Ontology annotations
Aspect: biological process
Evidence codes: ISS sequence or structural similarity

Genes annotated directly (1):
- CG18473 (uncharacterized protein): involved in, ISS

Further genes annotated to more specific terms (5):
- Fmo-2 (Flavin-containing monooxygenase 2)
- b (black)
- CG5493 (uncharacterized protein)
- CG7550 (uncharacterized protein)
- Fmo-1 (Flavin-containing monooxygenase 1)

GO term: taurine metabolic process
The chemical reactions and pathways involving taurine (2-aminoethanesulfonic acid), a sulphur-containing amino acid derivative important in the metabolism of fats.
Identifier: GO:0019530
Synonyms: taurine metabolism
Parent terms: is a alkanesulfonate metabolic process
Child terms with annotated genes: taurine biosynthetic process (5)
